Gene list: MP_DECREASED_SUSCEPTIBILITY_TO_INFECTION
Species: Mus musculus
Database: MSigDB 2026.2.Mm, Mammalian Phenotype Ontology
Description: reduced likelihood that an organism will develop ill effects from a pathogenic invasion or from components of or toxins produced by pathogens
Exact source: MP:0002409

Members (228):
Zdhhc11, Mxra8, Ticam1, Atp7a, Siglech, Rnf39, Otud7b, Il15, Mst1r, Elane, Tmem41b, Myd88, Cfb, Pilrb1, Ebag9, Usp21, Tnfrsf1a, Itgad, Thop1, Cpsf6, Olah, Ncr1, Hectd3, Usp49, Bpgm,
Ceacam1, Kif1c, Usp18, Rnf115, Plcb2, Trim7, Ccdc50, H2-Ob, Uggt1, Spta1, Il13ra1, Ank1, Ifnar1, Ddit3, Nfkb1, Irf5, Mrc1, Gpr108, Igdcc4, Lyst, Il18, Nectin1, Adgre5, Ccr4, Arhgap15,
Cd81, Marchf2, Khsrp, AU040320, Retnlb, Jak3, Ncf1, Siglec1, Slc38a8, Vtcn1, Setd3, Timp1, Rnf122, Plp1, Cxcr4, Clec4g, Mif, Gab2, Icam1, Trim40, B2m, Akr1c13, Fcmr, Pla2g2d, Il1b,
N4bp1, Mycl, Kat14, Mbtps1, Rnf144b, Bcl2a1a, Lancl2, Ptpn6, Tlr5, Rag2, Kctd9, Cd274, Rtp4, Socs1, Cxcr3, Sh2d1a, Ucp2, Gm36723, Il34, Lsm3, Pla2g7, Ccr7, Tlr4, Ccdc88b, Dgkz,
H2-Ab1, Bahd1, Klrk1, Dmd, Ccr1, Il1rn, Mmp7, Slc11a1, Dicer1, Ifng, Ciita, Padi4, Zfp639, Nmi, Sros1, Il25, S100a9, Tnfrsf14, Il6ra, Ube2s, Il13, Prf1, Inpp1, Fgl2, Nfkbib,
Apobec3, Trim13, Ifngr1, Tap1, Ythdf3, Terf2ip, Prnp, Lgals8, Nkg7, Casp12, Mmp9, C3, Rnaseh2a, Ctsg, Marchf5, Ace2, Foxn1, Ccr6, Slamf6, Vdr, Gucy2c, Otud1, Tmprss2, Ccl3, Trim25,
Otud3, Spp1, Cyld, Il27ra, Coro1a, Mmp28, Xcr1, Trafd1, Havcr2, Tnfrsf10b, Ptpn13, Usp15, Cd47, Trim55, Klra8, Plekhm2, Peli3, Tnf, Pias1, Cd59a, Tnfsf10, C4b, Dhx58, Cd14, Akip1,
Cxcl5, Apcs, Itgb2, Snca, Dpp4, Ddx46, Cxcr2, Mbp, Stat6, Fibcd1, Zfyve1, Wfdc1, Oasl1, 1700016L21Rik, Ldlrad3, Ifi35, Sdc1, Rel, Siglece, Pklr, Ptprz1, Dcn, Pglyrp2, Ifnb1, Tlr9,
Entpd7, Rhbdf2, Sec1, Cd200r1, Sulf1, Chit1, Lta, Tlr2, Tnfrsf1b, Nrros, Otud6a, Cxcl16, Lyset, Aire, Tlr3, Fcgr2b, Jchain, Ccr5, Il4, Aqp9, Clec4e, Ptafr, Plekha7, Rnf123, Mir27a,
Trim29, Grb2, Antxr2
